# Spastic Quadriplegia

Organism: Homo sapiens
Source: Enrichr library DisGeNET
Set type: genes associated with a disease
Resource: https://www.disgenet.org

Genes (54):
- SYNJ1 (synaptojanin 1)
- ARSA (arylsulfatase A)
- SOX10 (SRY-box transcription factor 10)
- TBCD (tubulin folding cofactor D)
- GLYCTK (glycerate kinase)
- ANKLE2 (ankyrin repeat and LEM domain containing 2)
- GLB1 (galactosidase beta 1)
- SIX6 (SIX homeobox 6)
- MRPS22 (mitochondrial ribosomal protein S22)
- VPS53 (VPS53 subunit of GARP complex)
- LIAS (lipoic acid synthetase)
- IL6 (interleukin 6)
- TUBA1A (tubulin alpha 1a)
- SCN2A (sodium voltage-gated channel alpha subunit 2)
- ARG1 (arginase 1)
- GAD1 (glutamate decarboxylase 1)
- ISCA2 (iron-sulfur cluster assembly 2)
- ASNS (asparagine synthetase (glutamine-hydrolyzing))
- KIF5C (kinesin family member 5C)
- MOCS1 (molybdenum cofactor synthesis 1)
- TBCE (tubulin folding cofactor E)
- NDE1 (nudE neurodevelopment protein 1)
- PHGDH (phosphoglycerate dehydrogenase)
- MCOLN1 (mucolipin TRP cation channel 1)
- PLA2G6 (phospholipase A2 group VI)
- HSD17B10 (hydroxysteroid 17-beta dehydrogenase 10)
- ADD3 (adducin 3)
- PDHX (pyruvate dehydrogenase complex component X)
- OTUD6B (OTU deubiquitinase 6B)
- KANK1 (KN motif and ankyrin repeat domains 1)
- FUCA1 (alpha-L-fucosidase 1)
- SOX2 (SRY-box transcription factor 2)
- ATP13A2 (ATPase cation transporting 13A2)
- NALCN (sodium leak channel, non-selective)
- PMP22 (peripheral myelin protein 22)
- BCL11B (BCL11 transcription factor B)
- RAB18 (RAB18, member RAS oncogene family)
- SEPSECS (Sep (O-phosphoserine) tRNA:Sec (selenocysteine) tRNA synthase)
- ALS2 (alsin Rho guanine nucleotide exchange factor ALS2)
- TBC1D20 (TBC1 domain family member 20)
- AP4B1 (adaptor related protein complex 4 subunit beta 1)
- SPTAN1 (spectrin alpha, non-erythrocytic 1)
- COG2 (component of oligomeric golgi complex 2)
- KIF2A (kinesin family member 2A)
- MOCS2 (molybdenum cofactor synthesis 2)
- SLC1A4 (solute carrier family 1 member 4)
- STXBP1 (syntaxin binding protein 1)
- ARX (aristaless related homeobox)
- AUH (AU RNA binding methylglutaconyl-CoA hydratase)
- AP4M1 (adaptor related protein complex 4 subunit mu 1)
- AP4E1 (adaptor related protein complex 4 subunit epsilon 1)
- COASY (Coenzyme A synthase)
- SLC16A2 (solute carrier family 16 member 2)
- PRDM8 (PR/SET domain 8)
